Disease: autosomal recessive osteopetrosis 4
Species: Rattus norvegicus
Database: Rat Genome Database disease ontology annotations
Description: An osteopetrosis characterized by autosomal recessive inheritance that has material basis in homozygous or compound heterozygous mutation in the CLCN7 gene on chromosome 16p13.
Identifier: DOID:0110944
Synonyms: infantile malignant osteopetrosis 2; OPTB4
Parent terms: is a autosomal recessive disease; is a osteopetrosis
Evidence codes: ISO sequence orthology; ISS sequence or structural similarity

Genes annotated directly (2):
- Clcn7 (Cl-/H+ antiporter 7): ISO from CTD; ISO from OMIM; ISO from ClinVar PMID:11741829; 1 more
- Ssu72 (SSU72 homolog, RNA polymerase II CTD phosphatase): ISO from ClinVar PMID:25741868
